Organism: Homo sapiens
Source: ChEA3 tissue library, lymphatic
Content: genes co-expressed with the factor in samples of this tissue

Co-expressed genes (300):
GPR158, MAGEA12, USP24P1, TMEM125, RP11-137L10.5, RP11-566K19.11, GAGE12F, GAGE12G, RP11-566K19.8, MAGEA3, RP11-20I6.1, CYP4F30P, GAGE13, SP9, IGHV1OR15-6, RP11-15B17.2, MIA3, DNASE2B, VCY, VCY1B, GTF2IP3, OR52E7P, COX7B2, HMGN1P12, MAGEA2B,
CARTPT, RNF225, ARHGAP42P1, MAOA, STX19, CLDN12, AC133551.1, TP53TG3F, PHF2P2, ENDOD1, KLK4, RP11-341B24.3, OR8D1, CSAG1, USP54, NKX3-1, STEAP1, C1orf116, ACACA, AC142525.1, CYP4F27P, RP11-498E11.2, SYCE3, MAGEA6, AC009237.2,
TMEFF2, RAB6C-AS1, CH17-38B12.4, AMD1, MAGEA2, FOXD4, OR52E4, RP11-32B5.2, KLKP1, AC018865.11, LAMA3, SPDEF, SACK1A, CARS1P2, NBEAP1, ZNF519P2, NF1P2, POTEI, KB-1562D12.3, OR8B1P, CLDN8, ARFGEF3, PLPP6, ZNF519P3, RPL12P20,
IL1RAPL1, CLGN, RP11-140C18.2, OR8F1P, RP11-419C19.1, FOXA1, RP11-497H16.8, CREB3L4, CXADRP2, RAB6C, DBT, RP11-419C19.3, AP1M2, PATE3, OR52Q1P, RLN1, GAGE1, HTR2C, ABCC4, BDP1, RP11-599B13.9, AC124312.1, OR8G3, RP11-726G23.12, LIMCH1,
CSAG4, RP11-241F15.10, STEAP2, AC018865.5, EFL1P2, ARHGAP42P2, RP11-285M22.2, CLDN7, CDRT15P10, EEF1B2P8, RP11-744O11.2, GRK1, RP11-241F15.3, RP11-810K23.9, RP11-1J11.1, MME, PGM3, EPB41L4B, NF1P9, PLA2G4F, VDAC2P1, MBOAT2, RP11-1315F8.2, OR10D3, EPHA6,
PPP3CA, RP11-476J6.1, OR8B4, RP11-928F19.3, SNX18P2, ABHD2, RAB6D, KCNN2, C9orf152, RWDD2A, OR7E96P, ATG12P2, KLK3, SORD, GRHL2, KLK2, ACSL3, PKP3, NF1P1, RP11-429A20.2, SETD7, OR13K1P, RDH11, RP11-346C16.6, RP11-810K23.10,
PGBD4P8, RP11-299A16.1, TMPRSS2, HES6, UGT2B28, TRIM53BP, SLC45A3, OR8D2, TRIM49D1, AMELX, RNF224, CTA-444M12.3, APPBP2, RP11-1084J3.3, DHCR24, FBXL17, ODC1, CSPG5, MYO6, GTF2H2, RP3-405J10.5, JPT2, RP11-700F16.2, MAPK6, TMEM52,
FOXD4L4, ARHGEF26, BCAP31P1, NCAPD3, DSC2, HOXB13, TRIM49D2, ZBBX, CYP2C19, MAGEC2, OR13H1, PEX10, NUDT12, RGS9BP, SMS, COX7A2P1, GPRIN2, MPC2, RP11-142C4.4, TP53TG3B, TRIM53AP, RP11-72M10.4, STYXL2, ELOVL7, FADS2,
RP11-533K9.3, AC067940.1, RP11-173M1.5, ECI2, SHROOM3, WSB2, ZNF812P, RP11-34H11.6, RP11-439M15.1, UGT2B24P, RP11-554D14.3, STK39, ISCA1P4, LDHAL6EP, POTEE, RBBP8NL, RP11-268G12.2, RP11-478B11.2, NRSN1, CDC42EP3P1, CTD-2265D6.2, GSR, TTC6, KLF2P3, TAFA4,
FAAH, ERI2, OTUD7B, AC003989.3, ZG16B, CDS1, RP11-548K12.3, FAR2P4, DEUP1, SYT4, OR8X1P, RP1-207H1.2, CHPT1, RP1-206D15.5, PDE10A, CFAP69, AMACR, PRKAA1, WI2-2118C23.2, CDK19, WNK3, SELENOI, CMTM4, COX6CP15, ZNF29P,
SNX18P12, GNMT, CANT1, BNIP3P39, RP11-400G3.3, PYCR1, AR, CNTNAP4, RP11-629O19.1, OR11J2P, RP11-525G12.1, TNFRSF19, OR8G5, MESP1, PPFIA2, ZNF728, BBS4, OR8B9P, SAR1B, KRT8, GARIN6, CFAP276, CXXC1P1, HOXC13, MTND3P2,
CALR4P, POTEB, RHOU, TRIM36, ACP3, SLC4A4, OR52E6, RAB4A, RP11-846F4.10, RP11-712B9.5, RIT2, DSG2, CTD-2207O23.12, SLC10A5, RANBP3L, OCLN, PTGFR, RP11-673D15.7, AHCYP8, CYP4F62P, MTMR9, PGAM1P4, DEGS1, SLC33A1, CHRM1

Transcription factor: FOXD4L5 (forkhead box D4 like 5)
